Transcription factor: FIGLA (folliculogenesis specific bHLH transcription factor)
Species: Homo sapiens
Database: ChEA3 tissue library, other lower GI
Content: genes co-expressed with the factor in samples of this tissue

Co-expressed genes (300):
GEMIN8P2, RP11-402P6.2, NANOS2, MREGP1, RP11-294C11.8, RP11-133L14.2, OR2M1P, RP11-213L8.1, KRTAP10-9, PDHA2, KCNA10, DUX4L52, CTD-2309H9.4, BMP6P1, AC093716.1, OR2J1, OR11J5P, RPL22P5, RP13-238N7.2, APOOP2, CST9LP1, CXCL1P1, CYP2A7P1, DEFB125, KRTAP4-3,
LCE1F, OR4A5, OR4Q3, OR6C70, OR6C74, RP11-298E10.1, RP11-321E2.2, RP11-44I10.5, RP11-472G23.3, RP11-555K2.1, RP11-65B23.5, RP13-177J6.1, RP13-177J6.2, RP13-34L8.8, SAGE4P, TRAPPC2P9, XKRY, MED15P1, OR4C16, RP11-232D9.2, SAPCD2P1, RP11-51C14.1, CTC-457E21.4, S100A7P3, LPCAT2BP,
TRAJ50, RP1-298M8.1, RP11-439K3.4, MED28P4, KRT8P27, OR4D8P, OR10J1, CHCHD2P2, OR7G2, C7orf33, TAAR2, PRAMEF18, OR2T12, OR10A7, OR10H2, RPS19P6, TGIF2LY, RTP2, AC005722.4, HAUS1P2, DBIP1, RP1-232L24.1, NIP7P1, AC079776.6, RP11-228G3.1,
OR10G3, RP11-843B15.3, RP4-753D5.3, NUP58P1, OR9I1, RCC2P5, EXTL2P1, KRTAP4-4, RP11-479G22.7, ROBO2P1, RP11-378I6.3, KRTAP19-3, OR10R1P, OR1A1, TRBV20OR9-2, AC123900.2, GU182352.4, MYCLP2, TRMT112P7, MTCYBP27, OR51F3P, OR4K2, OR8K1, PRAMEF30P, SSX19P,
RP11-285A15.1, OR4K1, RP11-1008M1.1, OR11G2, AC006539.6, CTC-499B15.1, DEFB128, OR9K2, TFAP2D, OR2V2, OR6K4P, TRIM51CP, VN1R88P, GSC2, EXOC7P1, SSX9P, AC024361.1, SDCBP2P1, AP000275.64, FSHB, OR5M4P, OR6K3, OR5I1, OR5T3, RP11-420K14.9,
CEP57L1P1, RP13-150K15.1, RP11-621H8.2, AC007560.1, CYCSP53, SMIM12P1, OR8U3, RP11-638O6.1, MRGPRG, IL9RP2, RP1-43O17.1, RP11-275O18.1, POM121L13P, OR4C6, MIX23P2, RP11-242C24.3, AL031601.5, RP11-223J15.2, XKRYP1, XKRYP2, CTD-3187F8.7, RP11-144A16.3, SLC25A20P1, RP11-787D11.1, SPATA31A1,
RPL7P30, AK4P2, CASKP1, NIPA2P2, RP11-131M6.3, OR7E160P, CTD-2343P13.1, RP11-10I6.2, OR51F1, APOBEC3AP1, OR4N5, RP11-810H18.1, LA16C-17H1.3, XKRYP7, OR8J3, PRAMEF31P, RP11-379P1.4, SCGB1C1, VN1R66P, OR10X1, OR52A5, CDY2A, OR5H2, OR1D2, RP11-474L11.3,
RP11-147B8.1, HMGN1P34, RP11-163O19.10, MKNK2P1, CTD-2108O9.4, MRPS17P5, OR5K4, OR4B1, OR5H1, OR4C45, IGHV2OR16-5, RP11-1396O13.15, RP11-97N10.1, OR2G2, RP13-177J6.3, RP11-123G9.1, CXorf66, PES1P1, RP11-326I11.1, AC004941.5, TRIM51DP, HNRNPH3P1, IGLJ7, KRTAP9-3, RP11-1037D22.1,
OR10V1, RPL23AP76, RP11-126O22.7, KPRP, SLC5A4P1, HNRNPA1P63, FABP5P12, RP11-18B16.1, MAGEB4, RP11-410C4.1, IGHVII-74-1, SPATA31A3, KRTAP10-3, GOLGA6L16P, RAB9AP4, RP11-499P1.1, RPL23AP28, RP11-274J15.2, RP11-32A1.2, AGGF1P7, RP11-843B15.1, ILF2P2, TRBV21OR9-2, UBTFL10, OR8H2,
SHROOM2P1, RPL12P34, KB-1125A3.13, TRAJ41, OR5BL1P, RP11-1292F20.1, RP11-62C3.10, SEPTIN14P17, RP3-388N15.2, USP17L10, RP11-120I21.3, IFNL3, LSP1P1, RP11-183C12.1, RP11-369J21.11, UBE2Q2P8, RP11-126M14.1, MRPL50P4, PYHIN5P, OR11G1P, TMEM183AP1, TRAV7, GPATCH11P1, KRTAP13-4, RP11-335F8.2,
RP11-350G8.4, SSU72L3, ANKRD36P1, MRPS36P3, RP13-146A14.1, XGY1, CYLC1, RP11-536C10.13, RP11-335E8.1, RBMY1J, SAPCD2P2, OR9G9, PPIAP27, RP11-646E18.3, NIFKP2, NIPA2P5, PTP4A1P4, RP11-72H11.1, HAUS6P2, RP5-1100H13.3, AP000867.14, AC010492.4, SUMO2P12, RP11-24C14.1, OR8D2,
MTND6P17, RP11-205M3.1, BAGE5, SERPINB8P1, RP11-30P21.2, ALDH7A1P4, TRAV8-7, AC079780.3, MSRB1P1, FAM47B, OR11H1, OR4F6, DUX4L47, CDY10P, FKBP1AP3, RP1-225L15.1, RP11-279O22.1, RP11-21G20.4, RP11-317O24.3, RP11-568J23.7, RP11-88I21.1, XXBAC-B33L19.10, AC092570.4, OR51H1, FEM1AP3
